Organism: Homo sapiens
Source: Probes & Drugs

Targets (5):
- POLB (DNA polymerase beta): biochemical pActivity 5.05
- ALDH1A1 (aldehyde dehydrogenase 1 family member A1): biochemical pActivity 4.7
- RECQL (RecQ like helicase): biochemical pActivity 4.4
- NPSR1 (neuropeptide S receptor 1): biochemical pActivity 5.0
- AMPC: biochemical pActivity 5.85

Compound: PD227420
